# intraflagellar transport slow

Organism: Caenorhabditis elegans
Source: WormBase phenotype annotations

The rate, frequency or extent of bidirectional movement of large protein complexes (mediated by motor proteins) along microtubules within a cilium or flagellum is lower compared to control.

Genes whose perturbation gives this phenotype (4):
- dlk-1 (Mitogen-activated protein kinase kinase kinase dlk-1): (allele) WBPaper00048972
- osm-3 (Osmotic avoidance abnormal protein 3): (allele) WBPaper00024501
- ttll-11 (Tubulin polyglutamylase ttll-11): (allele) WBPaper00053343
- uev-3 (UBC core domain-containing protein;Ubiquitin-conjugating enzyme E2 ): (allele) WBPaper00048972

Identifier: WBPhenotype:0001242
Parent terms: is a intraflagellar transport defective
